Mevalonic aciduria
Homo sapiens, Orphanet rare diseases and associated genes

A rare, severe form of mevalonate kinase deficiency (MKD) characterized by dysmorphic features, failure to thrive, psychomotor delay, ocular involvement, hypotonia, progressive ataxia, myopathy, and recurrent inflammatory episodes.

Identifier: ORPHA:29
Parent terms: is a Mevalonate kinase deficiency; is a Rare syndromic intellectual disability without multiple congenital anomalies/dysmorphic syndrome; is a Metabolic disease with cataract

Associated genes (1):
- MVK (mevalonate kinase): disease-causing germline mutation(s)
